microRNA set: negative regulation of stem cell population maintenance (GO:1902455)
Species: Homo sapiens
Database: miEAA, GO Annotations indirect mature

microRNAs (469):
hsa-miR-6856-5p, hsa-let-7e-5p, hsa-miR-541-5p, hsa-miR-4714-5p, hsa-miR-6796-5p, hsa-miR-548ac, hsa-miR-6805-3p, hsa-miR-3681-3p, hsa-miR-4778-5p, hsa-miR-640, hsa-miR-432-5p, hsa-miR-1277-5p, hsa-miR-3161, hsa-miR-6879-3p, hsa-miR-4537, hsa-miR-373-5p, hsa-miR-4265, hsa-miR-548as-3p, hsa-miR-4773, hsa-miR-744-3p, hsa-miR-4735-5p, hsa-miR-424-5p, hsa-miR-1202, hsa-miR-5010-5p, hsa-miR-6878-5p,
hsa-miR-2113, hsa-miR-660-3p, hsa-miR-210-3p, hsa-miR-196a-5p, hsa-miR-6780a-5p, hsa-miR-576-5p, hsa-miR-6780b-5p, hsa-miR-155-5p, hsa-miR-6788-5p, hsa-miR-1233-5p, hsa-miR-505-3p, hsa-miR-3187-3p, hsa-miR-765, hsa-let-7f-2-3p, hsa-miR-103a-3p, hsa-miR-939-5p, hsa-miR-4472, hsa-miR-1226-5p, hsa-miR-603, hsa-miR-449a, hsa-miR-4760-5p, hsa-miR-3934-5p, hsa-miR-4457, hsa-miR-6883-5p, hsa-miR-1304-3p,
hsa-miR-4668-5p, hsa-miR-6516-5p, hsa-miR-4502, hsa-miR-3940-5p, hsa-miR-5696, hsa-miR-3672, hsa-miR-548n, hsa-miR-3674, hsa-miR-7850-5p, hsa-miR-194-3p, hsa-miR-1281, hsa-miR-615-3p, hsa-miR-3689c, hsa-miR-454-3p, hsa-miR-548t-5p, hsa-miR-548c-3p, hsa-miR-5010-3p, hsa-miR-3972, hsa-miR-24-3p, hsa-miR-520c-3p, hsa-miR-2355-3p, hsa-miR-6757-3p, hsa-miR-4435, hsa-miR-410-5p, hsa-miR-4447,
hsa-miR-3714, hsa-miR-6508-3p, hsa-miR-1178-5p, hsa-miR-548bb-3p, hsa-miR-4762-5p, hsa-miR-29b-2-5p, hsa-miR-6734-5p, hsa-miR-940, hsa-miR-32-5p, hsa-miR-30e-3p, hsa-miR-18a-3p, hsa-miR-4311, hsa-miR-6764-5p, hsa-miR-208b-5p, hsa-miR-4328, hsa-miR-4768-3p, hsa-miR-215-5p, hsa-miR-7160-5p, hsa-miR-4725-3p, hsa-miR-561-3p, hsa-miR-627-5p, hsa-miR-4485-5p, hsa-miR-3120-3p, hsa-miR-215-3p, hsa-miR-500a-5p,
hsa-miR-30b-5p, hsa-miR-4764-3p, hsa-miR-1827, hsa-miR-575, hsa-miR-378a-5p, hsa-miR-4267, hsa-miR-5006-5p, hsa-miR-6081, hsa-miR-4524a-3p, hsa-miR-887-5p, hsa-miR-7158-3p, hsa-miR-107, hsa-miR-6838-5p, hsa-miR-6856-3p, hsa-miR-99a-5p, hsa-miR-372-3p, hsa-miR-6828-5p, hsa-miR-8055, hsa-miR-129-5p, hsa-miR-197-3p, hsa-miR-4294, hsa-miR-145-5p, hsa-miR-4659b-3p, hsa-miR-1185-2-3p, hsa-miR-5193,
hsa-miR-511-3p, hsa-miR-4688, hsa-miR-200a-3p, hsa-miR-4296, hsa-miR-149-3p, hsa-miR-106a-5p, hsa-miR-6840-3p, hsa-miR-5697, hsa-miR-4728-5p, hsa-miR-100-5p, hsa-miR-4694-3p, hsa-miR-205-3p, hsa-miR-4423-5p, hsa-miR-513b-5p, hsa-miR-7106-5p, hsa-miR-298, hsa-miR-212-3p, hsa-miR-30d-5p, hsa-miR-195-5p, hsa-miR-93-5p, hsa-miR-216a-3p, hsa-miR-4654, hsa-let-7f-5p, hsa-miR-519c-3p, hsa-miR-6733-5p,
hsa-miR-4519, hsa-miR-5692a, hsa-miR-15a-5p, hsa-miR-6500-3p, hsa-miR-335-3p, hsa-miR-520b-3p, hsa-miR-6785-5p, hsa-miR-519a-3p, hsa-miR-1185-1-3p, hsa-miR-6724-5p, hsa-miR-4789-5p, hsa-miR-6789-3p, hsa-miR-4287, hsa-miR-149-5p, hsa-miR-6499-3p, hsa-miR-6814-5p, hsa-miR-498-5p, hsa-miR-602, hsa-miR-26b-5p, hsa-miR-4766-3p, hsa-miR-30c-1-3p, hsa-miR-3664-5p, hsa-miR-488-5p, hsa-miR-3122, hsa-miR-450a-1-3p,
hsa-miR-7111-5p, hsa-miR-4769-5p, hsa-miR-520a-3p, hsa-miR-140-3p, hsa-miR-579-3p, hsa-miR-491-5p, hsa-miR-3941, hsa-miR-92b-3p, hsa-miR-6808-5p, hsa-miR-4659a-3p, hsa-miR-20a-5p, hsa-miR-372-5p, hsa-miR-335-5p, hsa-miR-3942-5p, hsa-miR-377-5p, hsa-miR-4507, hsa-miR-6734-3p, hsa-miR-5571-5p, hsa-miR-6836-3p, hsa-miR-3689b-3p, hsa-miR-190a-3p, hsa-miR-223-3p, hsa-miR-4742-3p, hsa-miR-563, hsa-miR-6852-3p,
hsa-miR-6086, hsa-miR-376a-5p, hsa-miR-3179, hsa-miR-6743-5p, hsa-miR-125b-2-3p, hsa-miR-29b-3p, hsa-miR-6767-3p, hsa-miR-6778-3p, hsa-miR-3163, hsa-miR-1183, hsa-miR-362-3p, hsa-miR-3614-5p, hsa-miR-924, hsa-miR-520d-3p, hsa-miR-5693, hsa-miR-3065-5p, hsa-miR-514a-5p, hsa-miR-367-5p, hsa-miR-3616-3p, hsa-miR-4648, hsa-miR-662, hsa-miR-2054, hsa-miR-17-5p, hsa-miR-4263, hsa-miR-874-3p,
hsa-miR-141-3p, hsa-miR-664b-3p, hsa-miR-5197-3p, hsa-miR-3613-3p, hsa-miR-4322, hsa-miR-3689a-3p, hsa-miR-455-3p, hsa-miR-6868-3p, hsa-miR-20b-5p, hsa-miR-665, hsa-miR-5584-5p, hsa-miR-4284, hsa-miR-3154, hsa-miR-488-3p, hsa-miR-382-5p, hsa-miR-7109-5p, hsa-miR-3924, hsa-miR-6133, hsa-miR-324-5p, hsa-miR-520h, hsa-miR-3619-3p, hsa-miR-26a-5p, hsa-miR-4797-5p, hsa-miR-5190, hsa-miR-548s,
hsa-miR-4722-3p, hsa-miR-3150a-3p, hsa-miR-27b-3p, hsa-miR-8081, hsa-miR-4465, hsa-miR-383-3p, hsa-miR-6751-5p, hsa-miR-3913-5p, hsa-miR-221-5p, hsa-miR-125a-5p, hsa-miR-302e, hsa-miR-4789-3p, hsa-miR-4665-5p, hsa-miR-4639-3p, hsa-miR-9500, hsa-miR-1267, hsa-miR-671-5p, hsa-miR-548an, hsa-miR-4726-5p, hsa-miR-3175, hsa-miR-4720-5p, hsa-miR-380-5p, hsa-miR-583, hsa-miR-526b-5p, hsa-miR-548az-5p,
hsa-miR-519b-3p, hsa-miR-4525, hsa-miR-4463, hsa-miR-4480, hsa-miR-92a-3p, hsa-miR-181a-5p, hsa-miR-616-5p, hsa-miR-431-5p, hsa-miR-4279, hsa-miR-4258, hsa-miR-548h-3p, hsa-miR-302a-3p, hsa-miR-208a-5p, hsa-miR-3686, hsa-miR-3663-5p, hsa-miR-6501-5p, hsa-miR-30c-2-3p, hsa-miR-324-3p, hsa-miR-4680-5p, hsa-miR-6864-3p, hsa-miR-3691-3p, hsa-miR-4676-5p, hsa-miR-8485, hsa-miR-6727-3p, hsa-miR-106b-5p,
hsa-miR-6794-3p, hsa-miR-3909, hsa-miR-513a-5p, hsa-miR-6825-5p, hsa-miR-1297, hsa-miR-320a-3p, hsa-miR-139-3p, hsa-miR-6793-5p, hsa-miR-5586-5p, hsa-miR-34a-5p, hsa-miR-6829-3p, hsa-miR-6890-3p, hsa-miR-130b-3p, hsa-miR-21-5p, hsa-miR-34c-3p, hsa-miR-7977, hsa-miR-1305, hsa-miR-5011-5p, hsa-miR-548v, hsa-miR-373-3p, hsa-miR-4772-3p, hsa-miR-17-3p, hsa-miR-4325, hsa-miR-8073, hsa-miR-3153,
hsa-miR-526b-3p, hsa-miR-591, hsa-miR-4494, hsa-miR-4740-3p, hsa-miR-7159-5p, hsa-miR-329-3p, hsa-miR-4707-3p, hsa-miR-6773-5p, hsa-miR-302c-3p, hsa-miR-922, hsa-miR-877-5p, hsa-miR-4646-3p, hsa-miR-6875-3p, hsa-miR-8070, hsa-miR-371a-5p, hsa-miR-4318, hsa-miR-6131, hsa-miR-5691, hsa-miR-98-5p, hsa-miR-192-5p, hsa-miR-4252, hsa-miR-8061, hsa-miR-651-3p, hsa-miR-4776-5p, hsa-miR-1275,
hsa-miR-421, hsa-miR-1915-3p, hsa-miR-625-5p, hsa-miR-449b-5p, hsa-miR-6079, hsa-miR-4270, hsa-miR-4642, hsa-miR-205-5p, hsa-miR-380-3p, hsa-miR-203a-5p, hsa-miR-346, hsa-miR-6731-5p, hsa-miR-3151-5p, hsa-miR-5093, hsa-miR-1256, hsa-miR-218-5p, hsa-miR-6739-5p, hsa-miR-4733-3p, hsa-miR-4703-5p, hsa-miR-4711-3p, hsa-miR-1226-3p, hsa-miR-4679, hsa-miR-6759-5p, hsa-miR-5588-5p, hsa-miR-4478,
hsa-miR-5702, hsa-miR-495-5p, hsa-miR-211-3p, hsa-miR-6759-3p, hsa-miR-588, hsa-miR-429, hsa-miR-520e-3p, hsa-miR-548z, hsa-miR-6870-5p, hsa-miR-6778-5p, hsa-miR-4726-3p, hsa-miR-512-5p, hsa-miR-3152-5p, hsa-miR-497-5p, hsa-miR-628-3p, hsa-miR-3908, hsa-miR-371b-5p, hsa-miR-4722-5p, hsa-miR-16-5p, hsa-miR-5007-5p, hsa-miR-134-3p, hsa-miR-3662, hsa-miR-125b-5p, hsa-miR-6771-3p, hsa-miR-3929,
hsa-miR-4755-3p, hsa-miR-2052, hsa-miR-325, hsa-miR-342-3p, hsa-miR-4677-3p, hsa-miR-29a-3p, hsa-miR-4721, hsa-miR-595, hsa-miR-4441, hsa-miR-93-3p, hsa-miR-676-3p, hsa-miR-5092, hsa-miR-4635, hsa-miR-1247-3p, hsa-miR-4761-3p, hsa-miR-4723-5p, hsa-miR-6893-5p, hsa-miR-6747-3p, hsa-miR-1976, hsa-miR-1343-5p, hsa-miR-34b-3p, hsa-miR-302b-3p, hsa-miR-203b-3p, hsa-miR-548d-3p, hsa-miR-1273h-5p,
hsa-miR-3667-3p, hsa-miR-3194-3p, hsa-miR-4695-3p, hsa-miR-5189-3p, hsa-miR-5698, hsa-miR-27a-3p, hsa-miR-601, hsa-miR-6787-3p, hsa-miR-1-3p, hsa-miR-30b-3p, hsa-miR-6791-3p, hsa-miR-6779-5p, hsa-miR-302d-3p, hsa-miR-486-3p, hsa-miR-6763-5p, hsa-miR-6754-5p, hsa-miR-6799-5p, hsa-miR-3649, hsa-miR-6742-5p, hsa-miR-222-3p, hsa-miR-4436b-5p, hsa-miR-193b-3p, hsa-miR-4271, hsa-miR-6746-5p, hsa-miR-519d-3p,
hsa-miR-937-5p, hsa-miR-4799-3p, hsa-miR-128-3p, hsa-miR-4640-5p, hsa-miR-5087, hsa-miR-1228-3p, hsa-miR-6513-5p, hsa-miR-6803-5p, hsa-miR-30a-5p, hsa-miR-6736-3p, hsa-miR-6773-3p, hsa-miR-142-3p, hsa-miR-15b-5p, hsa-miR-19b-3p, hsa-miR-4701-5p, hsa-miR-8085, hsa-miR-4649-3p, hsa-miR-423-3p, hsa-miR-6834-5p
